Kinase: TESK1 (testis associated actin remodelling kinase 1)
Organism: Homo sapiens
Source: KEA3, HIPPIE library
Content: binding partners from HIPPIE

Interacting proteins (14):
- SPRY2 (sprouty RTK signaling antagonist 2)
- SPRY4 (sprouty RTK signaling antagonist 4)
- HSP90AA1 (heat shock protein 90 alpha family class A member 1)
- TESK1 (testis associated actin remodelling kinase 1)
- SPRY3 (sprouty RTK signaling antagonist 3)
- SPDYA (speedy/RINGO cell cycle regulator family member A)
- HSP90AB1 (heat shock protein 90 alpha family class B member 1)
- CFL1 (cofilin 1)
- YWHAB (tyrosine 3-monooxygenase/tryptophan 5-monooxygenase activation protein beta)
- SPRED2 (sprouty related EVH1 domain containing 2)
- SPRED1 (sprouty related EVH1 domain containing 1)
- ABCB4 (ATP binding cassette subfamily B member 4)
- ARAF (A-Raf proto-oncogene, serine/threonine kinase)
- YY1 (YY1 transcription factor)
